# DNA double-strand break processing involved in repair via single-strand annealing (GO:0010792)

Organism: Mus musculus
Source: miEAA, GO Annotations indirect mature

microRNAs (7):
- mmu-miR-24-3p
- mmu-miR-26a-5p
- mmu-miR-3099-3p
- mmu-miR-3473c
- mmu-miR-681
- mmu-miR-883a-3p
- mmu-miR-883b-3p
